Organism: Homo sapiens
Source: Harmonizome dataset GO Molecular Function Annotations
Set type: molecular function
Association: gene-molecular function associations from curated gene annotations
Measurement: association by literature curation

Genes (10):
CAMK4, CCL3, DCX, MAPKAPK2, MAPKAPK3, MAPKAPK5, MKNK1, MKNK2, PRKCA, PRKCG

Gene set: calcium-dependent protein serine/threonine kinase activity
Catalysis of the reactions: ATP + a protein serine = ADP + protein serine phosphate; and ATP + a protein threonine = ADP + protein threonine phosphate. These reactions are dependent on the presence of calcium ions. (Gene Ontology, GO_0009931)
Link: http://amigo.geneontology.org/amigo/term/GO:0009931
